Organism: Homo sapiens
Source: ChEA3, GTEx co-expression library
Content: the 300 genes whose expression follows the factor's most closely across GTEx samples

Co-expressed genes (300):
ZFR2 TMEM179 BEX2 P4HTM BSCL2 BEX1 RHBDD2 PODXL2 MAP6 ZNF667 SLC22A17 PCSK1N CELF3 USP11 CRMP1 SLC4A8 CHD5 SCG5 DZIP3 TCEAL2 KSR2 SEZ6L2 TCEAL6 GPR61 NOL4
UNC79 NAT14 PTPRN TTC3 NALF1 ATP8A2 TERF2IP B9D1 DENND6B ATAT1 CCDC24 SGSM2 TCEAL5 ZNF667-AS1 PHF21B CPT1C NYAP1 BEX5 LINC01586 LINC00665 WDR17 IFT27 TMEM130 AHI1 ATP6V0E2-AS1
RNFT2 KNDC1 BEX4 MORN4 BEX3 CALY ARHGAP33 FAM169A PRR36 ABCB9 RIMBP2 L3MBTL1 PNMA8A FBLL1 ATP13A2 GNAS SLC25A14 LRRC37A3 DZANK1 BRD3OS GDAP1 CELF6 CDK5R2 TUB PAXBP1-AS1
IQCE UNC13A CHST8 DNAL1 AP3B2 TCEA2 SLC7A14 MIAT KIF3A SYT5 MAPRE3 RUFY3 CDK20 NEBL-AS1 SYT14 TTBK1 PTPRN2 PNMA3 ASIC4 RAB36 RHPN1 GNG4 STMN3 SMIM18 CCDC181
CCDC30 PRRT3 BBS5 PLD3 ICA1L ZNF540 GDI1 GPRASP2 TMEM63C COL11A2 MANEAL NRSN2 ZSCAN18 REEP2 BRF1 MSI1 DSCAM LINC01574 ATCAY HSDL1 CADPS JAKMIP3 ATP6V0E2 DMRTC1B CDIP1
ATG13 KIF1A ATP6V0A1 GABRB3 NLRP1 MAGED1 BAIAP3 CXXC4 FBXO16 ADGRB3 CFAP36 VAMP2 PAK3 UCHL1 MAGEH1 SCN3A NPM2 FAM171A2 ABHD14A ARL3 MELTF-AS1 GPR19 INA SCAMP5 PACRG
LRRC4B SLC6A17 DOCK3 MPP2 UNC80 CSRNP3 LHFPL4 KHDC1 NRSN1 C16orf46 TRO EID2B CACNA1B UNC5D RIC3 RUNDC3A GNL1 ABHD10 CSTPP1 IQCK DCTN1 FBXO2 CELF4 TMEM59L RPS6KL1
CCDC184 NAT16 KCNQ2 CELSR3 RTL5 COL9A2 CLCN6 NSG1 GDAP1L1 GPRASP1 NECAP1 MAGEF1 INPP5F NNAT FAM184A LINC00632 BAIAP2-DT SGSM1 CCDC106 SARAF DISP3 CEP15 BRSK1 TMEM198 MAPK10
B4GAT1 CAMK2N2 SCG2 KIAA0319 ACOT7 TAGLN3 LMTK3 INSM1 SPIRE2 SYT17 SYNGAP1 CDRT4 SYP FBXO44 TNK2 LRRTM3 PARD6A ZBTB8B RELL2 ZNF428 JPH4 AHI1-DT EVI5L TMEM9 DRC11
MAP9 SOX3 PCNX2 CADM1 HTATSF1 MYT1L ASTN1 RAB39B ABHD8 YWHAE SYT13 IFT172 ANKRD54 NAP1L5 CFAP91 GRIK5 SVOP SCN3B ACTL6B PREPL DRC4 ARFGAP1 EME2 EIPR1 RIMS4
LINC01201 CHRNB2 RING1 MAPK8IP2 C19orf81 HMGCLL1 SV2A CFAP298 STX1A ARHGAP44 GPR173 TDRP DLL3 SSBP4 ECE2 RTBDN NDFIP1 ABI2 SNU13 AGAP3 CEP126 SEC61A2 MEAF6 HAR1B DLGAP2
MTCH1 FRS3 FRRS1L PPP1R37 OGDHL CASD1 MAP1LC3A FNDC9 AP2B1 GNAO1 LRP2BP DLG4 TSPYL4 SCG3 STOX2 RADX HACD3 IFT46 ANKRD34C-AS1 IGSF1 SERP2 ABAT MRFAP1 ERICH3 MTMR7

Transcription factor: ZSCAN1 (zinc finger and SCAN domain containing 1)
